Mental Retardation, X-Linked, Syndromic, Christianson Type
Homo sapiens, DisGeNET, all sources

UMLS: C2678194
Class: Disease or Syndrome

Score 0.3 or more (1):
- SLC9A6 (solute carrier family 9 member A6)

Score below 0.1, mostly text-mined (5):
GRIN2A, MECP2, CNKSR2, SLC9C2, SLC9A9
